Organism: Mus musculus
Source: miEAA, GO Annotations indirect mature

microRNAs (79):
- mmu-miR-10a-5p
- mmu-miR-10b-5p
- mmu-miR-1187
- mmu-miR-1195
- mmu-miR-1198-5p
- mmu-miR-1199-5p
- mmu-miR-124-3p
- mmu-miR-125a-5p
- mmu-miR-125b-5p
- mmu-miR-129-1-3p
- mmu-miR-129-2-3p
- mmu-miR-134-5p
- mmu-miR-146a-5p
- mmu-miR-155-5p
- mmu-miR-15a-5p
- mmu-miR-1896
- mmu-miR-1969
- mmu-miR-19a-3p
- mmu-miR-19b-3p
- mmu-miR-1b-5p
- mmu-miR-21a-5p
- mmu-miR-23a-3p
- mmu-miR-296-3p
- mmu-miR-297a-5p
- mmu-miR-297b-3p
- mmu-miR-297b-5p
- mmu-miR-297c-5p
- mmu-miR-298-5p
- mmu-miR-301b-3p
- mmu-miR-3075-5p
- mmu-miR-3079-5p
- mmu-miR-3082-3p
- mmu-miR-3082-5p
- mmu-miR-3089-5p
- mmu-miR-3095-5p
- mmu-miR-30e-5p
- mmu-miR-3102-3p
- mmu-miR-339-5p
- mmu-miR-3471
- mmu-miR-3473c
- mmu-miR-34b-5p
- mmu-miR-351-5p
- mmu-miR-381-3p
- mmu-miR-425-5p
- mmu-miR-434-3p
- mmu-miR-466a-3p
- mmu-miR-466a-5p
- mmu-miR-466b-3p
- mmu-miR-466c-3p
- mmu-miR-466d-3p
- mmu-miR-466d-5p
- mmu-miR-466e-3p
- mmu-miR-466e-5p
- mmu-miR-466h-3p
- mmu-miR-466i-5p
- mmu-miR-466k
- mmu-miR-466l-5p
- mmu-miR-466m-3p
- mmu-miR-466n-3p
- mmu-miR-466o-3p
- mmu-miR-466p-3p
- mmu-miR-466p-5p
- mmu-miR-467g
- mmu-miR-511-3p
- mmu-miR-5119
- mmu-miR-5124a
- mmu-miR-5135
- mmu-miR-539-3p
- mmu-miR-541-5p
- mmu-miR-665-3p
- mmu-miR-669f-3p
- mmu-miR-669m-3p
- mmu-miR-706
- mmu-miR-709
- mmu-miR-760-3p
- mmu-miR-7b-5p
- mmu-miR-875-5p
- mmu-miR-876-5p
- mmu-miR-9-5p

microRNA set: tumor necrosis factor receptor binding (GO:0005164)
